PE(P-18:0/20:0)
Homo sapiens, Harmonizome dataset HMDB Metabolites of Enzymes

Link: http://www.hmdb.ca/metabolites/HMDB11380
Set type: metabolite
Association: protein-metabolite associations by manual literature curation
Measurement: association by literature curation

Genes (30):
- ABHD4 (abhydrolase domain containing 4, N-acyl phospholipase B)
- ATP10A (ATPase phospholipid transporting 10A (putative))
- ATP10B (ATPase phospholipid transporting 10B (putative))
- ATP10D (ATPase phospholipid transporting 10D (putative))
- ATP11A (ATPase phospholipid transporting 11A)
- ATP11B (ATPase phospholipid transporting 11B (putative))
- ATP11C (ATPase phospholipid transporting 11C (ATP11C blood group))
- ATP8A1 (ATPase phospholipid transporting 8A1)
- ATP8A2 (ATPase phospholipid transporting 8A2)
- ATP8B1 (ATPase phospholipid transporting 8B1)
- ATP8B2 (ATPase phospholipid transporting 8B2)
- ATP8B3 (ATPase phospholipid transporting 8B3)
- ATP8B4 (ATPase phospholipid transporting 8B4 (putative))
- ATP9A (ATPase phospholipid transporting 9A)
- CEPT1 (choline/ethanolamine phosphotransferase 1)
- NAPEPLD (N-acyl phosphatidylethanolamine phospholipase D)
- PEBP1 (phosphatidylethanolamine binding protein 1)
- PEBP4 (phosphatidylethanolamine binding protein 4)
- PISD (phosphatidylserine decarboxylase)
- PLD1 (phospholipase D1)
- PLD2 (phospholipase D2)
- PLD3 (phospholipase D family member 3)
- PLD4 (phospholipase D family member 4)
- PLSCR1 (phospholipid scramblase 1)
- PLSCR2 (phospholipid scramblase 2)
- PLSCR3 (phospholipid scramblase 3)
- PLSCR4 (phospholipid scramblase 4)
- PLSCR5 (phospholipid scramblase family member 5)
- PLTP (phospholipid transfer protein)
- SELENOI (selenoprotein I)
